Organism: Drosophila melanogaster
Source: FlyEnrichr library GO Molecular Function 2018
Set type: genes annotated to a Gene Ontology molecular function

Genes (20):
- Taf4 (TBP-associated factor 4)
- Taf10 (TBP-associated factor 10)
- NC2beta (Negative Cofactor 2beta)
- Dref (DNA replication-related element factor)
- NC2alpha (Negative Cofactor 2alpha)
- Trf (TBP-related factor)
- Tbp (TATA binding protein)
- Taf10b (TBP-associated factor 10b)
- Trf2 (TATA box binding protein-related factor 2)
- Taf5 (TBP-associated factor 5)
- Taf2 (TBP-associated factor 2)
- nht (no hitter)
- Taf11 (TBP-associated factor 11)
- Taf9 (TBP-associated factor 9)
- Taf12 (TBP-associated factor 12)
- Taf1 (TBP-associated factor 1)
- dac (dachshund)
- Taf13 (TBP-associated factor 13)
- Taf7 (TBP-associated factor 7)
- Taf6 (TBP-associated factor 6)

Gene set: transcription factor activity, RNA polymerase II core promoter sequence-specific binding involved in preinitiation complex assembly (GO:0001075)
